microRNA set: translational initiation
Species: Homo sapiens
Database: miEAA, miRPathDB GO Biological process mature

microRNAs (28):
hsa-let-7a-5p, hsa-miR-100-5p, hsa-miR-1180-3p, hsa-miR-125a-5p, hsa-miR-125b-5p, hsa-miR-149-5p, hsa-miR-15b-5p, hsa-miR-16-5p, hsa-miR-186-5p, hsa-miR-18a-3p, hsa-miR-218-5p, hsa-miR-221-3p, hsa-miR-25-3p, hsa-miR-324-3p, hsa-miR-331-3p, hsa-miR-423-3p, hsa-miR-4526, hsa-miR-484, hsa-miR-505-5p, hsa-miR-615-3p, hsa-miR-652-3p, hsa-miR-7159-5p, hsa-miR-744-5p, hsa-miR-877-3p, hsa-miR-877-5p,
hsa-miR-92a-3p, hsa-miR-92b-3p, hsa-miR-99a-5p
